Transcription factor: NR1H4 (nuclear receptor subfamily 1 group H member 4)
Species: Homo sapiens
Database: ChEA3 tissue library, heart
Content: genes co-expressed with the factor in samples of this tissue

Co-expressed genes (300):
EPS8L3, APOA4, PHGR1, NPC1L1, GSTA1, PDX1, AGR3, RBP2, MYO1A, CLRN3, FXYD3, PRR15L, TDO2, MEP1A, FGG, FGB, DIO3, ENPP7, GNRH2, FABP1, GBA3, SPINK1, CDHR2, APOC3, AGXT2,
USH1C, CAPN6, ANGPTL6, PRAP1, CDHR5, MALRD1, FGA, SLC39A5, CYP2W1, FMO1, APOA1, MTND4P20, NELL1, B3GNT3, SLC44A4, BNIP5, CPA2, SYT4, LRRC31, RBP4, CREB3L3, LGALS4, TMPRSS6, C2orf72, UPK3A,
COLEC11, AHSG, SERPINE3, SSXP10, C1orf116, NMBR, DIO1, APOA2, SFRP2, CYP2C19, AC010970.2, NYNRIN, RP11-3L10.3, DPEP1, SSTR3, TTR, ATP7B, NAT8, URAD, ISX, CLCA1, SLC2A2, FAM3B, APOB, HPX,
ZSWIM5P3, SLC22A9, AGR2, SLC13A2, PHYHIPL, DLK1, RP11-407N17.3, RBP3, GLP2R, NPW, ADAMTS19, TRANK1, TFAP2B, ASGR1, OLIG3, TMEM82, SERPINA12, KLF2P1, ITIH2, LHX2, SOAT2, PCDHB18P, DUSP15, MOGAT2, CDX2,
SLC26A2, SI, NPHS1, PCDHGB4, A1CF, LCT, CYP2C18, SCTR, TMEM45B, ATP8A2, SLITRK3, SOWAHB, PSD, HNF4G, LY6H, NF1P8, SLC5A12, SERPINA4, LRATD1, AFP, TMEM207, SLC7A9, ACY3, GOLT1A, NPNT,
SERPIND1, OLFM3, SERPINA1, CHST13, GABRP, PCDHB19P, ALDOB, DUSP9, SLC34A2, UBD, SHH, ANGPTL3, F7, PCDHB5, PCDHA10, COL14A1, SLC23A1, LAMC3, RP11-350D17.3, CTPS2, MDFI, RBBP8NL, IGF2, BMP5, TMEM37,
GPR101, SFRP5, GPC3, SLC17A2, ALPI, HNF4A, PAH, OR2I1, SULT2A1, SOSTDC1, CFTR, RP11-114H24.4, SACK1E, LRP2, TF, NGFR, WT1, ONECUT1, SLC26A3, APOC4-APOC2, CCKAR, SERPINA6, NME8, AMN, SERPINF2,
TLL1, NAP1L3, XDH, EPS8L1, XCR1, BMF, NREP, CLDN15, TM4SF5, FOXO6, CACNA1G, NKX6-1, FZD1, VIL1, TMIGD1, FBP1, SFRP1, RHOU, HEPH, B4GALNT4, GJB1, MUC17, GUCA2A, DUOXA2, AQP12B,
AFM, AMBP, SELENOP, PRR5, C11orf86, EFNB2, POM121L6P, AADACL4, KRT20, STMN2, BICDL1, CEACAM7, C6orf52, PGC, RP13-395E19.4, MUC2, REXO1L12P, WNT10A, MTND2P5, HAND2, MED15P8, C8A, RP5-1092L12.2, TRIM40, KANK4,
GOLGA8A, CICP19, RP11-178C3.8, CDKN1C, CCDC3, FAM171A2, PTGES, DNM1P28, RGPD2, RP11-51L5.7, GPR15LG, RP11-468E2.6, CEACAM5, FAM221B, ITLN1, ERBB3, TSC22D2, RP11-493G17.4, CA15P2, VTN, SLITRK6, AL358852.1, AL022578.1, NDN, PARD6G,
RP11-729L2.2, SP3P, OLFML3, RPL12P25, SLC6A19, RPS8, SOX3, RP11-108O10.8, MISP, CTD-2553L13.7, AQP8, PCDHB2, STARD4, FREM2, AC004158.1, PNCK, RPL26P30, MYRF, ARSI, MAGEL2, REC8, NLRP14, ZNRF2P3, MYO5B, RP11-209A2.1,
C19orf48P, NF1P10, APOBEC1, RPL26P20, RP4-595K12.1, RP11-466F5.4, OR10K2, HSPE1P19, TAFA2, WNT7B, BTF3P14, VGLL1, NHERF4, VTCN1, BIN2P2, C1QTNF6, RNF128, ALLC, SERPINA7, H2AC25, MRM3P1, SLC13A5, RP11-812E19.14, IGLCOR22-2, KB-1183D5.16
